# determination of digestive tract left/right asymmetry

Organism: Homo sapiens
Source: Harmonizome dataset GO Biological Process Annotations 2023
Set type: biological process
Association: gene-biological process associations from curated gene annotations
Measurement: association by literature curation

Determination of the asymmetric location of various parts of the digestive tract with respect to the left and right halves of the organism. The digestive tract is the anatomical structure through which food passes and is processed. (Gene Ontology, GO_0071907)

Genes (7):
- CCDC39 (coiled-coil domain 39 molecular ruler complex subunit)
- CCDC40 (coiled-coil domain 40 molecular ruler complex subunit)
- DNAAF1 (dynein axonemal assembly factor 1)
- DNAAF19 (dynein axonemal assembly factor 19)
- MEGF8 (multiple EGF like domains 8)
- NPHP3 (nephrocystin 3)
- ZIC3 (Zic family zinc finger 3)

Link: http://amigo.geneontology.org/amigo/term/GO_0071907
